Gene set: hsa-miR-1254
Species: Homo sapiens
Database: Harmonizome dataset TargetScan Predicted Conserved microRNA Targets
Description: microRNA 1254-1. microRNAs (miRNAs) are short (20-24 nt) non-coding RNAs that are involved in post-transcriptional regulation of gene expression in multicellular organisms by affecting both the stability and translation of mRNAs. miRNAs are transcribed by RNA polymerase II as part of capped and polyadenylated primary transcripts (pri-miRNAs) that can be either protein-coding or non-coding. The primary transcript is cleaved by the Drosha ribonuclease III enzyme to produce an approximately 70-nt stem-loop precursor miRNA (pre-miRNA), which is further cleaved by the cytoplasmic Dicer ribonuclease to generate the mature miRNA and antisense miRNA star (miRNA*) products. The mature miRNA is incorporated into a RNA-induced silencing complex (RISC), which recognizes target mRNAs through imperfect base pairing with the miRNA and most commonly results in translational inhibition or destabilization of the target mRNA. The RefSeq represents the predicted microRNA stem-loop. [provided by RefSeq, Sep 2009] (NCBI Entrez Gene Database, 100302273)
Link: http://www.targetscan.org/cgi-bin/targetscan/vert_70/targetscan.cgi?mirg=hsa-miR-1254
Set type: microRNA
Association: target gene-microRNA associations predicted using conserved miRNA seed sequences
Measurement: association by computational motif search

Genes (248):
VPS25, OSTM1, WNT11, SRPX2, NECAP1, PPARA, PSMD10, SEPTIN6, TMEM35A, UBE2W, PAQR7, MSI2, SHC3, TTC28, NWD1, ATP2B2, COL6A3, ADAM12, TMEM106A, ULK2, ABT1, RTL9, POLM, URM1, TTC9,
TACC1, NOX4, LACC1, CDCP2, NYX, PPP3CB, ENTPD7, SLC35E4, PLEKHG3, KCTD5, IER2, EDC3, CDK6, FNDC5, WASL, SCAMP5, AKIRIN1, HOGA1, TMIE, FBXO6, RAB36, ADCY1, TBKBP1, CLIP2, FURIN,
TUB, DGKE, TAF1, FAXDC2, FAXC, PPM1L, MUC5B, NFE2L1, CDRT4, NEO1, POLR2F, RBPJL, SV2B, KANSL1L, LARP1, CALR, MICAL3, RACGAP1, NDST2, CEP350, FAT3, MAP3K13, SESN2, ERGIC1, GAPVD1,
TFAP2E, BSN, MOCS1, SAP30L, GSE1, TTC7A, TEX261, SEMA3G, MLEC, NIPBL, KCTD21, MEAF6, UCN2, CISD3, NRM, ISM2, SNHG28, RRBP1, SOX13, HOXD13, SEMA4G, TBC1D1, UTP25, ABHD2, NAA25,
RNF8, ACTN4, SEC14L5, FOXP1, SUPT16H, NECTIN2, SPATS2L, CXCR3, FOXE1, VMA12, ELAVL1, CBX5, PTPN3, SLC35F6, ALX4, GLG1, SLC25A38, MPIG6B, HID1, TVP23C-CDRT4, ZIC4, OPN4, PADI2, UQCC1, PKM,
CD72, DLX6, SFXN5, ARHGAP5, UBQLN4, NOS1, KIF1C, IGF2BP3, RAB3B, EPHA5, KDM5A, BTBD18, CCSER2, SLC35F1, ZNF362, STX1B, ZHX3, IGSF1, ZNF664, GALM, CHP2, EBF1, FZD8, CADM3, UBE2Q1,
PTP4A2, CNNM3, CNGB1, JMJD7, TMEM164, GSPT1, ADAMTS10, OSBPL5, PACS1, CSNK1D, FBXO41, IP6K1, DTX1, TGIF2, RAB22A, CACNA1C, CLLU1, RAB5B, C22orf46P, JAG2, FAM219B, KCTD11, ADCY5, TMEM184B, OTUD5,
IL21R, ALDOA, PDAP1, INPP5K, FGFR3, DMTN, UBAP1, HAP1, SLC6A9, CHD2, CHRM1, DIP2B, SLIT1, CIITA, C16orf54, CRTAP, ANKRD52, FKBP4, ATXN7L3, NEURL1B, CDC50B, CBFA2T2, FMN1, MTURN, CYTH1,
KSR2, RMND5A, TRIB3, ZNF398, TNRC6B, FHIP2B, EMP2, ARFIP2, PALD1, ARPP19, PARM1, NCKIPSD, ANK1, DIRAS1, CADM4, RNF41, GNG7, PLCG1, ZKSCAN8, PPP1R16B, MACC1, IRAG1, DDX6, DCLK1, EFHD2,
SEC62, CD59, BAZ2A, NCOA3, IGF2BP2, SRRM3, SHISA6, PRR14L, AQP2, MTMR3, KIF3B, ZFTA, LIN28A, FAIM2, ENAH, ZBTB47, CPLX3, NTN1, TRABD2B, HIPK2, MEF2D, LIF, CPLX2
